Organism: Caenorhabditis elegans
Source: Alliance of Genome Resources curated wild-type expression

Genes expressed here (6):
- ceh-22 (Homeobox domain-containing protein;Homeobox protein ceh-22): (Nematoda Life Stage, in situ reporter) PMID:11783006
- cye-1 (G1/S-specific cyclin-E): (Nematoda Life Stage, immunohistochemistry) PMID:12606285
- efn-2 (Ephrin RBD domain-containing protein): (Nematoda Life Stage, in situ reporter) PMID:23979582
- let-23 (Receptor tyrosine-protein kinase let-23;receptor protein-tyrosine kinase): (enclosing embryo Ce, in situ reporter) PMID:21771815
- lin-12 (lin-12/Notch intracellular domain): (Nematoda Life Stage, in situ reporter) PMID:8647389
- lin-26 (Transcription factor lin-26): (Nematoda Life Stage, immunohistochemistry) PMID:8787733

Structure: G1
Postembryonic blast cell, excretory socket in embryo
Identifier: WBbt:0004780
Parent terms: is a embryonic cell; is a G cell
